Organism: Homo sapiens
Source: Harmonizome dataset MiRTarBase microRNA Targets
Set type: microRNA
Association: target gene-microRNA associations from low-throughput or high-throughput microRNA targeting studies
Measurement: association by data aggregation

Genes (15):
- TSC22D2 (TSC22 domain family member 2)
- ACTG1 (actin gamma 1)
- LAMP1 (lysosome associated membrane protein 1)
- VWA8 (von Willebrand factor A domain containing 8)
- RPSA (ribosomal protein SA)
- BTBD3 (BTB domain containing 3)
- FAM3C (FAM3 metabolism regulating signaling molecule C)
- TRPM5 (transient receptor potential cation channel subfamily M member 5)
- CCT4 (chaperonin containing TCP1 subunit 4)
- CDC123 (cell division cycle 123)
- TXLNA (taxilin alpha)
- MTFR1 (mitochondrial fission regulator 1)
- SPNS1 (SPNS lysolipid transporter 1, lysophospholipid)
- KMT2A (lysine methyltransferase 2A)
- ANAPC5 (anaphase promoting complex subunit 5)

Gene set: hsa-miR-1227-3p
Link: http://mirtarbase.mbc.nctu.edu.tw/php/detail.php?mirtid=MIRT036394
